macropinosome
Macaca mulatta, Gene Ontology annotations

A membrane-bounded, uncoated intracellular vesicle formed by the process of macropinocytosis.

Identifier: GO:0044354
Parent terms: is a pinosome
Aspect: cellular component
Evidence codes: IEA electronic annotation

Genes annotated directly: located in, IEA (6):
- ANKFY1 (ankyrin repeat and FYVE domain containing 1)
- APPL1 (adaptor protein, phosphotyrosine interacting with PH domain and leucine zipper 1)
- APPL2 (adaptor protein, phosphotyrosine interacting with PH domain and leucine zipper 2)
- CARMIL1 (capping protein regulator and myosin 1 linker 1)
- CARMIL2 (capping protein regulator and myosin 1 linker 2)
- MMP14 (matrix metallopeptidase 14)
